microRNA set: fibroblast growth factor receptor signaling pathway involved in orbitofrontal cortex development (GO:0035607)
Species: Mus musculus
Database: miEAA, GO Annotations indirect mature

microRNAs (7):
mmu-miR-1192 mmu-miR-24-3p mmu-miR-338-3p mmu-miR-494-3p mmu-miR-495-3p mmu-miR-690 mmu-miR-758-3p
